Gene set: PCDHGA2
Species: Homo sapiens
Database: Harmonizome dataset Pathway Commons Protein-Protein Interactions
Description: protocadherin gamma subfamily A, 2. This gene is a member of the protocadherin gamma gene cluster, one of three related clusters tandemly linked on chromosome five. These gene clusters have an immunoglobulin-like organization, suggesting that a novel mechanism may be involved in their regulation and expression. The gamma gene cluster includes 22 genes divided into 3 subfamilies. Subfamily A contains 12 genes, subfamily B contains 7 genes and 2 pseudogenes, and the more distantly related subfamily C contains 3 genes. The tandem array of 22 large, variable region exons are followed by a constant region, containing 3 exons shared by all genes in the cluster. Each variable region exon encodes the extracellular region, which includes 6 cadherin ectodomains and a transmembrane region. The constant region exons encode the common cytoplasmic region. These neural cadherin-like cell adhesion proteins most likely play a critical role in the establishment and function of specific cell-cell connections in the brain. Alternative splicing has been described for the gamma cluster genes. [provided by RefSeq, Jul 2008] (NCBI Entrez Gene Database, 56113)
Link: http://www.ncbi.nlm.nih.gov/gene/56113
Set type: interacting protein
Association: protein-protein associations from low-throughput or high-throughput protein-protein interaction data
Measurement: association by data aggregation

Genes (13):
CSNK2A1, CSNK2A2, CSNK2B, CTNND1, CTNND2, EGFR, ERBB2, ERBB3, ERBB4, FER, FYN, PTPN1, SRC
